Organism: Mus musculus
Source: Enrichr library Allen Brain Atlas
Set type: genes expressed above or below the brain average in a brain structure
Resource: http://www.brain-map.org/

Up-regulated or higher (301):
Rem2, Adad2, Gli3, Lrat, Ldoc1, Grn, Baiap2l1, Ergic2, Armcx3, Dppa4, Vmo1, Dmbx1, Rgl3, Cmtm7, Irf6, Spata9, Rtkn2, Bfsp2, Lck, Trhr, Tcerg1l, Ptx3, Qpct, Lap3, Rps21,
Plpp2, Retreg1, Tigd2, Pip, Gabrp, Adamts13, Luc7l, Tacr3, Hsd3b2, Gsta3, Pax6, Slc24a1, Leng1, Tmc2, Gpx3, Trim26, Ascl1, Grap, Skap1, Alg2, Npc2, Pcdhb3, Bmp2k, Syt15, Tppp3,
Areg, Ighmbp2, Tmprss3, Mpg, Nanos1, Csrp1, Lrrc42, Styxl1, Thbs2, Upk3a, Gin1, Ereg, Lmbr1, Gsn, Gdf3, Clca2, Rnaseh2c, Lmbrd1, Hhat, Vash2, Cd200r1, Ralgds, Tmem19, S100g, Aqp7,
Wnt3a, Exoc6, Tmub1, Galr1, Rfc5, Sox10, Ffar3, Bloc1s3, Tac2, Adm, Cd8b1, Jarid2, Stat5b, Akt1s1, Lmbr1l, Col9a2, Fbxw10, Fezf1, Cabyr, Parp3, Hycc1, Pcsk1, Gast, Cabp2, Ccdc42,
Rpap2, Chodl, Rhebl1, Iffo2, Abca9, Skic3, Gal, Ifrd2, Bpifb4, Cd5, Top1mt, Fabp5, Macrod1, Ube3d, Muc13, Slc67a2, SLC22A24, Wdr31, Dcn, Slpi, Fign, Rbbp6, Or1q1, Or10v1, Cdh3,
Adra2a, Galk1, Tacc3, Cenpl, Nphp1, Cbr1, Hcrt, Rasl12, Cdc42ep2, Nenf, Aspn, Gpr33, Gcgr, Fcrl5, Nudt1, Cldn4, Tsga10ip, Eaf2, Itpripl1, Lmo1, Pitx2, Actbl2, Nfkbiz, Magt1, Slc10a1,
Brd3, Mmp2, Rnf151, KIAA0355, Amacr, Riok2, Stx2, Xirp2, Mybph, Slc25a32, Scn5a, Zxdc, Lbh, Il7r, Mylk, Tcf21, Iapp, Met, F2rl1, Peg10, Trh, Spire2, FLJ22184, Rbbp9, Slc22a15,
Zscan12, Ints9, Arl6, C6ORF201, Rnase13, Myl6b, Syt4, Agmat, Tnfrsf17, Mab21l2, Ddah1, Tmbim6, Dpagt1, Araf, Mab21l3, Asf1a, Tspan2, Mfsd1, Mgam, Zfp92, Wfdc5, Klhdc9, Arhgap36, Zmat5, Scara5,
Cnot10, Ube2t, Otud7b, Top3a, Polr3d, Azgp1, Tnrc6a, Kcnj16, Pglyrp1, Klhl25, Topbp1, Pdzd7, Cldnd2, Tecta, Cpvl, Cripto, Rab7b, Ucn3, DYNLT1, Crip1, Nemp1, Rfx4, Cdh23, Tfap2e, Pgap1,
Vat1, Maged2, Alppl2, Art4, Krt14, Pard6g, Stat4, Jag1, Pdcd11, Sgcg, Tspan10, Frem1, Prss46, Amtn, Ptpn7, Dusp23, Dpt, Chst3, Igf2, Mesd, Sftpd, Zfp316, Bdkrb1, Lyzl4, Sgca,
Dcxr, Clu, Aplf, Dcaf17, Ttll3, Pik3c2a, Rbmx2, Cwc15, Tlr6, Otop3, Lgals2, Smurf1, ZNF416, Ufsp1, Plp2, Tbx2, N4bp2l1, Glyat, Pmch, Avp, Fbxl21, Hhipl1, Zcrb1, Mfng, Mvk,
Vwa1, Eif3m, Apoa1, Icam4, Slc15a2, Bhlha15, Hes6, Mrpl12, Pafah2, Ung, Magea10, Enox2, Tent5a, Fbxl4, Ddx39b, Isl1, C11ORF52, Hsdl1, Rxfp3, Lair1, C6ORF15, Wee2, Bpgm, Spats1, TAS2R16,
Il12b

Down-regulated or lower (300):
Aard, Abcg8, Abhd6, Acbd4, Acsl1, Actl9, Adnp, Aknad1, Akr7a5, Angptl4, Ankrd9, Dao, Armc10, Aspm, Atf6, Atp10a, Atxn7l1, B3galt1, B3gnt7, Bin3, BOD1L1, Brd7, C11ORF63, C12ORF60, C18ORF54,
C20ORF196, C9ORF116, Casp2, Ccar1, Ccdc138, Ccdc90b, Ccdc97, CCL3L3, Ccnj, Cd14, Cd300lf, Cd72, Cebpg, Cel, Cggbp1, Chm, Chst14, Clcn1, Cldn9, CLEC18B, Clec5a, Clnk, Clybl, Cog5, Col27a1,
Col5a3, Crnkl1, Cspp1, Cstf1, Ctdp1, Ctla4, Cxcr4, Cyb5r4, CYP2C18, Dbt, Dcdc5, Ddx20, Ddx47, Ddx49, Dennd3, Dguok, Dip2c, Dnaaf10, Dnase1l1, Dnttip2, Dph3, Drc10, Drc2, Dusp4, Ebf1,
Ehmt1, Eif2ak1, Etfb, Exoc4, Exoc5, Exosc4, Fam185a, Fbxl17, Fbxo27, Fibcd1, Fmo4, Foxf2, Fpgt, Fscn3, Fsip2, Fundc1, Fut4, Gabpa, Garin5a, Gas2l1, Gata3, Gatc, Gdf10, Gfral, Gipr,
Glt1d1, Gng10, Golph3, Gpatch8, Grb14, Greb1l, Grk4, Grm6, Gspt1, Gtsf1l, Hao2, Helz, Hipk3, Hoxc6, Htatsf1, Ifne, Igf2r, Il1r2, Il2ra, Ing3, Ing5, Ints11, Ints5, Jagn1, Katnal2,
Katnb1, Kbtbd2, Kctd14, Kdm6a, Khsrp, Kif21b, Kl, Klhl34, Krt84, Ksr1, Lamtor3, Laptm4b, Layn, Lemd3, Lep, Lgals3, Lrp2, Lrrfip1, Ltc4s, Lyar, Map2k2, Map3k8, Marchf11, Mbd2, Mcm6,
Meox1, Metap1, Mfsd12, Minpp1, Mitf, Mkks, Mlf1, Mnt, Mob3a, Mpp7, Mrpl11, Mtmr3, Mxd1, Myh9, Myo5c, Myof, Naa50, Naf1, Nanos2, Nav1, Ncbp2, Ncf4, Ndufaf2, Neb, Nmnat1,
Npvf, Nsd3, Nt5c2, Ntaq1, Nup153, Nus1, Oasl2, Omd, OR3A3, Osbpl1a, Osgepl1, Ovgp1, Pak1ip1, Pcdha2, Pcgf3, Pex11a, Pex11b, Pex26, Pfdn4, Pgc, Phf7, Pigp, Pjvk, Plac8l1, Plk5,
Pno1, Poll, Polr2a, Prdm10, Prph2, Prss37, Ptger3, Rad18, Ralgapb, Rasa2, Rbbp5, Rbm15, Rcor2, Rhobtb2, Rhpn1, Rln1, Rnf144a, Rnf217, Rnf222, Rpp40, Rrm1, Rtn4ip1, Scarb1, Scn10a, Selenoi,
Sema3g, Septin5, Serac1, Sestd1, Setdb1, Setx, Ska1, Slc16a5, Slc22a16, Slc25a21, Slc25a40, Slc25a44, Slc35e3, Slc37a3, Slc38a12, Sat2, Slc6a2, Slc7a7, Smad1, Smagp, Smtnl2, Snn, Snrpd3, Snx17, Socs3,
Sowahb, Specc1l, Spef1, Spen, Spsb1, Ss18, Suds3, Suox, Synj2bp, Taf11, Tapt1, Tbc1d8b, Tbl1x, Tdo2, Tesk1, Tet2, Thap7, Tmem150c, Tmem67, Tpp2, Trim8, Trub1, Tspyl5, Tubgcp4, Tulp3,
Tysnd1, Ube2u, Ubqln3, Uchl5, Umodl1, Usp36, Usp40, Usp42, Usp53, Utp3, Vit, Vma12, Vps25, Vps36, Wiz, Yeats4, Zcchc17, Zfp2, Zfp3, Zfp652, Zfp786, Zkscan6, ZNF180, ZNF275, ZNF519

Set: superficial stratum of PSPa
